Organism: Mus musculus
Source: miEAA, miRWalk GO mature

microRNAs (2):
- mmu-miR-26b-5p
- mmu-miR-30e-5p

microRNA set: GO0071353 cellular response to interleukin 4
